Organism: Danio rerio
Source: Gene Ontology annotations
Aspect: biological process
Evidence codes: ISS sequence or structural similarity

Genes annotated directly (1):
- carm1 (coactivator associated arginine methyltransferase 1): involved in, ISS

Further genes annotated to more specific terms (5):
cnot1, cnot9, kank2, pagr1, strn3

GO term: regulation of intracellular estrogen receptor signaling pathway
Any process that modulates the frequency, rate or extent of the activity of an intracellular estrogen receptor signaling pathway.
Identifier: GO:0033146
Synonyms: regulation of estrogen receptor signalling pathway
Parent terms: is a regulation of intracellular steroid hormone receptor signaling pathway
Regulates: regulates estrogen receptor signaling pathway
Child terms with annotated genes: negative regulation of intracellular estrogen receptor signaling pathway (4); positive regulation of intracellular estrogen receptor signaling pathway (1)
